Organism: Homo sapiens
Source: GTRD 20.06 (part 8 of 11)
Method: at least one ChIP-seq meta-cluster of the factor in the promoter, -1000 to +100 bp from the transcription start site

Bound genes, continued:
MMP7, MMP9, MMRN2, MMS19, MMS22L, MMUT, MNAT1, MND1, MNDA, MNMIP1, MNS1, MNT, MNX1, MNX1-AS2, MOAP1, MOB1A, MOB1B, MOB2, MOB3A, MOB3B, MOB3C, MOB4, MOCOS, MOCS1, MOCS2,
MOCS2-DT, MOCS3, MOGAT1, MOGAT2, MOGAT3, MOGS, MOK, MON1A, MON1B, MON2, MON2-AS1, MORC1, MORC2, MORC2-AS1, MORC3, MORC4, MORF4L1, MORF4L2, MORN1, MORN2, MORN3, MORN4, MORN5, MOSMO, MOSPD2,
MOSPD3, MOV10, MOV10L1, MOXD1, MOXD2P, MPC1, MPC1L, MPC2, MPDU1, MPDU1-AS1, MPDZ, MPG, MPHOSPH10, MPHOSPH10P1, MPHOSPH6, MPHOSPH8, MPHOSPH9, MPI, MPIG6B, MPLKIP, MPND, MPO, MPP2, MPP3, MPP4,
MPP7, MPPE1, MPPED1, MPPED2, MPRIP, MPST, MPV17, MPZL1, MPZL2, MR1, MRAP, MRAP-AS1, MRAP2, MRAS, MRC1, MRC2, MRE11, MREG, MRFAP1, MRFAP1L1, MRFAP1L2, MRGBP, MRGPRE, MRGPRF, MRGPRF-AS1,
MRGPRG, MRGPRG-AS1, MRGPRX3, MRGPRX4, MRLN, MRM1, MRM2, MRM3, MRM3P1, MRNIP, MRNIP-DT, MROCKI, MROH1, MROH2A, MROH3P, MROH5, MROH6, MROH7, MROH7-TTC4, MROH8, MROH9, MRPL1, MRPL11, MRPL12, MRPL13,
MRPL14, MRPL15, MRPL16, MRPL17, MRPL18, MRPL19, MRPL2, MRPL20, MRPL20-AS1, MRPL21, MRPL24, MRPL27, MRPL28, MRPL2P1, MRPL3, MRPL30, MRPL32, MRPL33, MRPL34, MRPL35P2, MRPL36, MRPL37, MRPL38, MRPL39, MRPL4,
MRPL40, MRPL41, MRPL42, MRPL43, MRPL44, MRPL45, MRPL46, MRPL48, MRPL49, MRPL49P1, MRPL50, MRPL51, MRPL52, MRPL53, MRPL54, MRPL55, MRPL57, MRPL57P3, MRPL58, MRPL9, MRPS10, MRPS11, MRPS12, MRPS14, MRPS15,
MRPS16, MRPS17, MRPS18A, MRPS18B, MRPS18C, MRPS2, MRPS21P7, MRPS21P8, MRPS22, MRPS23, MRPS24, MRPS25, MRPS26, MRPS27, MRPS28, MRPS30, MRPS30-DT, MRPS31, MRPS31P5, MRPS33, MRPS34, MRPS35, MRPS5, MRPS6, MRPS7,
MRPS9-AS2, MRRF, MRS2, MRTFA, MRTFB, MRTO4, MS4A13, MS4A18, MS4A3, MS4A5, MS4A6A, MSANTD1, MSANTD2, MSANTD2-AS1, MSANTD2P1, MSANTD3, MSANTD4, MSC, MSC-AS1, MSGN1, MSH2, MSH3, MSH5, MSH5-SAPCD1, MSH6,
MSI1, MSI2, MSL1, MSL2, MSL3, MSLN, MSLNL, MSMO1, MSMP, MSN, MSRA, MSRB1, MSRB2, MSRB3, MST1, MST1L, MST1R, MSTO1, MSX1, MT-ATP6, MT-ATP8, MT-CO1, MT-CO2, MT-CO3, MT-CYB,
MT-ND1, MT-ND2, MT-ND3, MT-ND4, MT-ND4L, MT-ND5, MT-ND6, MT-RNR1, MT-RNR2, MT-TA, MT-TC, MT-TD, MT-TE, MT-TF, MT-TG, MT-TH, MT-TI, MT-TK, MT-TL1, MT-TL2, MT-TM, MT-TN, MT-TP, MT-TQ, MT-TR,
MT-TS1, MT-TS2, MT-TT, MT-TV, MT-TW, MT-TY, MT1A, MT1B, MT1E, MT1F, MT1H, MT1IP, MT1JP, MT1X, MT2A, MT3, MT4, MTA1, MTA1-DT, MTA2, MTA3, MTAP, MTARC1, MTARC2, MTATP6P1,
MTATP6P24, MTATP6P26, MTATP6P8, MTATP8P1, MTBP, MTCH1, MTCH2, MTCH2P4, MTCL1, MTCL2, MTCO1P12, MTCO1P23, MTCO1P28, MTCO1P54, MTCO2P12, MTCO2P19, MTCO2P2, MTCO2P25, MTCO2P32, MTCO2P34, MTCO3P10, MTCO3P12, MTCO3P2, MTCYBP19, MTCYBP45,
MTDH, MTDHP1, MTDHP3, MTDHP4, MTERF1, MTERF2, MTERF3, MTERF4, MTF1, MTF2, MTFMT, MTFP1, MTFR1, MTFR1L, MTFR2, MTG1, MTG2, MTHFD1, MTHFD1L, MTHFD2, MTHFD2L, MTHFR, MTHFS, MTHFSD, MTIF2,
MTIF3, MTLN, MTM1, MTMR1, MTMR10, MTMR11, MTMR12, MTMR14, MTMR2, MTMR3, MTMR4, MTMR7, MTMR9, MTMR9LP, MTNAP1, MTND1P15, MTND2P20, MTND2P28, MTND2P32, MTND2P40, MTND3P13, MTND3P16, MTND3P21, MTND3P23, MTND3P25,
MTND3P9, MTND4LP11, MTND4LP12, MTND4LP16, MTND4LP24, MTND4LP30, MTND4LP7, MTND4P12, MTND4P18, MTND4P29, MTND4P6, MTND5P1, MTND5P11, MTND5P17, MTND5P19, MTND5P2, MTND5P20, MTND5P28, MTND5P41, MTND6P16, MTND6P21, MTNR1A, MTO1, MTOR, MTOR-AS1,
MTPAP, MTPN, MTR, MTRES1, MTREX, MTRF1L, MTRFR, MTRR, MTSS1, MTSS2, MTTP, MTURN, MTUS1, MTUS1-DT, MTUS2, MTX1, MTX2, MTX3, MUC1, MUC12, MUC15, MUC16, MUC17, MUC19, MUC20,
MUC22, MUC3A, MUC4, MUC5AC, MUC5B, MUC6, MUCL1, MUCL3, MUL1, MUS81, MUSTN1, MUTYH, MVB12A, MVB12B, MVD, MVK, MVP, MX1, MX2, MXD1, MXD3, MXD4, MXI1, MXRA5, MXRA7,
MXRA8, MYADM, MYADML2, MYB, MYBBP1A, MYBL1, MYBL2, MYBPC1, MYBPC3, MYBPHL, MYC, MYCBP, MYCBP2, MYCBP2-AS1, MYCBPAP, MYCL, MYCNOS, MYCNUT, MYD88, MYDGF, MYEF2, MYEOV, MYF5, MYG1, MYH10,
MYH11, MYH14, MYH15, MYH16, MYH3, MYH7B, MYH9, MYH9-DT, MYL11, MYL12-AS1, MYL12A, MYL12B, MYL3, MYL4, MYL5, MYL6, MYL6B, MYL7, MYL9, MYLIP, MYLK, MYLK3, MYMK, MYNN, MYO10,
MYO15A, MYO15B, MYO16, MYO18A, MYO18B, MYO19, MYO1A, MYO1B, MYO1B-AS1, MYO1C, MYO1D, MYO1E, MYO1F, MYO1G, MYO1H, MYO3A, MYO3B, MYO5A, MYO5B, MYO5C, MYO6, MYO7A, MYO7B, MYO9A, MYO9B,
MYOC, MYOCD, MYOCOS, MYOD1, MYOF, MYOM1, MYOM2, MYOM3, MYORG, MYOT, MYOZ2, MYOZ3, MYPOP, MYRF, MYRF-AS1, MYRFL, MYRIP, MYSM1, MYT1L, MYZAP, MZB1, MZF1, MZT1, MZT2A, MZT2B,
N4BP1, N4BP2, N4BP2L1, N4BP3, NAA10, NAA15, NAA16, NAA20, NAA25, NAA30, NAA35, NAA38, NAA40, NAA50, NAA50P2, NAA60, NAA80, NAAA, NAALADL1, NAALADL2, NAB1, NAB2, NABP1, NABP2, NACA,
NACA3P, NACA4P, NACAD, NACAP10, NACC1, NACC2, NADK, NADK2, NADSYN1, NAE1, NAF1, NAGA, NAGK, NAGLU, NAGPA, NAGPA-AS1, NAGS, NAIF1, NAIP, NALCN, NALF1, NALF2, NALT1, NAMPT, NAMPT-AS1,
NAMPTP2, NANOGP3, NANOS1, NANOS3, NANP, NANS, NAP1L1, NAP1L4, NAP1L4P3, NAPA, NAPB, NAPEPLD, NAPG, NAPRT, NAPSA, NARF, NARF-AS2, NARS1, NARS2, NASP, NAT10, NAT14, NAT16, NAT2, NAT9,
NATD1, NAV1, NAV2, NAV2-AS3, NAV3, NAXD, NAXD-AS1, NAXE, NAXEP1, NBEA, NBEAL1, NBEAL2, NBN, NBPF1, NBPF11, NBPF12, NBPF14, NBPF15, NBPF19, NBPF26, NBPF3, NBR1, NBR2, NCALD, NCAM1,
NCAM1-AS2, NCAM2, NCAPD2, NCAPD3, NCAPG, NCAPG2, NCAPH, NCAPH2, NCBP1, NCBP2, NCBP2AS2, NCBP2L, NCBP3, NCCRP1, NCDN, NCEH1, NCF2, NCF4, NCF4-AS1, NCK1, NCK1-DT, NCK2, NCKAP1, NCKAP1L, NCKAP5,
NCKAP5-AS2, NCKAP5L, NCKIPSD, NCLN, NCMAP, NCOA1, NCOA2, NCOA3, NCOA4, NCOA5, NCOA6, NCOA7, NCOR1, NCOR2, NCR1, NCR2, NCR3LG1, NCS1, NCSTN, NDC1, NDC80, NDE1, NDEL1, NDFIP1, NDFIP2,
NDFIP2-AS1, NDN, NDNF, NDOR1, NDRG1, NDRG2, NDRG3, NDRG4, NDST1, NDST2, NDST3, NDUFA10, NDUFA11, NDUFA12, NDUFA12P1, NDUFA13, NDUFA2, NDUFA3, NDUFA5, NDUFA6, NDUFA6-DT, NDUFA7, NDUFA9, NDUFA9P1, NDUFAB1,
NDUFAB1P1, NDUFAF1, NDUFAF3, NDUFAF4, NDUFAF5, NDUFAF6, NDUFAF7, NDUFAF8, NDUFB1, NDUFB10, NDUFB10P2, NDUFB2, NDUFB2-AS1, NDUFB3, NDUFB4, NDUFB4P1, NDUFB5, NDUFB6, NDUFB7, NDUFB8, NDUFB9, NDUFC1, NDUFC2, NDUFC2-KCTD14, NDUFS1,
NDUFS2, NDUFS3, NDUFS4, NDUFS6, NDUFS7, NDUFS8, NDUFV1, NDUFV1-DT, NDUFV2, NDUFV2-AS1, NDUFV3, NEAT1, NEB, NEBL, NECAB1, NECAB2, NECAB3, NECAP1, NECAP2, NECTIN1, NECTIN1-AS1, NECTIN2, NECTIN3, NECTIN4, NEDD1,
NEDD4, NEDD4L, NEDD8, NEDD8-MDP1, NEDD9, NEFL, NEFM, NEGR1, NEIL1, NEIL2, NEIL3, NEK1, NEK10, NEK11, NEK2, NEK2-DT, NEK3, NEK4, NEK4P2, NEK5, NEK6, NEK7, NEK8, NEK9, NELFA,
NELFB, NELFCD, NELFE, NELL2, NEMF, NEMP1, NEMP2, NEMP2-DT, NENF, NENFP3, NEO1, NEPRO-AS1, NES, NET1, NETO1, NETO2, NEU1, NEU2, NEU3, NEU4, NEUID, NEURL1, NEURL1-AS1, NEURL1B, NEURL2,
NEURL3, NEURL4, NEUROD1, NEUROD2, NEUROD4, NEUROG1, NEUROG2, NEUROG3, NEXMIF, NEXN, NEXN-AS1, NF1, NF2, NFASC, NFAT5, NFATC1, NFATC2, NFATC2IP, NFATC3, NFATC4, NFE2, NFE2L1, NFE2L1-DT, NFE2L2, NFE2L3,
NFIA, NFIA-AS2, NFIB, NFIC, NFIL3, NFIX, NFKB1, NFKB2, NFKBIA, NFKBIB, NFKBID, NFKBIE, NFKBIL1, NFKBIZ, NFRKB, NFS1, NFU1, NFX1, NFXL1, NFYA, NFYB, NFYC, NGB, NGDN, NGEF,
NGFR, NGFR-AS1, NGLY1, NGRN, NHEG1, NHEJ1, NHERF1, NHERF2, NHLRC1, NHLRC2, NHLRC4, NHP2, NHS, NHSL1, NHSL2, NHSL3, NIBAN1, NIBAN2, NIBAN3, NICN1, NICOL1, NID1, NID2, NIF3L1, NIFK,
NIFK-AS1, NIFKP2, NIM1K, NIN, NINJ1, NINJ2, NINJ2-AS1, NINL, NIP7, NIPA1, NIPA2, NIPAL1, NIPAL2, NIPAL3, NIPAL4, NIPBL, NIPSNAP1, NIPSNAP2, NIPSNAP3B, NISCH, NIT1, NIT2, NKAIN1, NKAIN2, NKAIN3,
NKAIN4, NKAP, NKAPD1, NKAPL, NKAPP1, NKD1, NKD2, NKILA, NKIRAS1, NKIRAS2, NKPD1, NKRF, NKTR, NKX1-1, NKX1-2, NKX2-1, NKX2-5, NKX2-6, NKX2-8, NKX3-1, NKX3-2, NKX6-1, NKX6-2, NKX6-3, NLE1,
NLGN1, NLGN2, NLGN3, NLGN4Y, NLGN4Y-AS1, NLK, NLN, NLRC5, NLRP1, NLRP10, NLRP14, NLRP3, NLRP6, NLRP7, NLRX1, NMB, NMBR, NMD3, NME1, NME1-NME2, NME2, NME3, NME4, NME6, NME7,
NME9, NMNAT1, NMNAT2, NMNAT3, NMRAL1, NMRAL2P, NMRK1, NMRK2, NMT1, NMT2, NMTRQ-TTG12-1, NMUR1, NNAT, NNMT, NNT, NOB1, NOC2L, NOC2LP1, NOC3L, NOC4L, NOCT, NOD1, NOD2, NODAL, NOG,
NOL10, NOL11, NOL12, NOL3, NOL4, NOL4L, NOL4L-DT, NOL6, NOL7, NOL8, NOL9, NOLC1, NOM1, NOMO1, NOMO3, NONO, NOP10, NOP14, NOP16, NOP2, NOP35P1, NOP53, NOP56, NOP58, NOP9,
NOPCHAP1, NORAD, NOS1, NOS1AP, NOS2, NOS3, NOSIP, NOSTRIN, NOTCH1, NOTCH2, NOTCH3, NOTCH4, NOTUM, NOVA1, NOVA1-DT, NOVA2, NOX5, NOXA1, NOXO1, NPAP1, NPAP1P4, NPAS1, NPAS2, NPAS3, NPAS4,
NPAT, NPB, NPBWR2, NPC1, NPC2, NPDC1, NPEPPS, NPEPPSP1, NPFFR1, NPFFR2, NPHP1, NPHP3, NPHP3-ACAD11, NPHP3-AS1, NPHP4, NPHS1, NPHS2, NPIPB12, NPIPB14P, NPIPB2, NPIPB8, NPL, NPLOC4, NPM1, NPM2,
NPM3, NPNT, NPPA, NPPB, NPPC, NPR1, NPR2, NPR3, NPRL2, NPRL3, NPSR1-AS1, NPTN, NPTX1, NPTXR, NPW, NPY, NPY1R, NPY5R, NQO1, NQO1-DT, NQO2, NQO2-AS1, NR0B1, NR1D1, NR1D2,
NR1H2, NR1H3, NR1I2, NR2C1, NR2C2, NR2C2AP, NR2E1, NR2E3, NR2F1, NR2F1-AS1, NR2F2, NR2F2-AS1, NR2F6, NR3C1, NR3C2, NR4A1, NR4A2, NR4A3, NR5A1, NR5A2, NR6A1, NRARP, NRAS, NRAV, NRBF2,
NRBP1, NRBP2, NRDC, NRDE2, NREP, NREP-AS1, NREPP1, NRF1, NRG1, NRG1-IT1, NRG2, NRG3, NRG4, NRGN, NRIP1, NRIP2, NRIP3, NRIP3-DT, NRK, NRL, NRM, NRN1, NRN1L, NRP1, NRP2,
NRSN1, NRSN2, NRSN2-AS1, NRTN, NRXN1, NRXN2, NRXN3, NSA2, NSD1, NSD2, NSD3, NSDHL, NSFL1C, NSG1, NSG2, NSL1, NSMAF, NSMCE1, NSMCE1-DT, NSMCE2, NSMCE3, NSMCE4A, NSMF, NSRP1, NSRP1P1,
NSUN2, NSUN3, NSUN4, NSUN5, NSUN6, NSUN7, NT5C, NT5C1A, NT5C1B, NT5C2, NT5C3A, NT5C3AP1, NT5C3B, NT5DC1, NT5DC2, NT5DC3, NT5DC4, NT5E, NT5M, NTAN1, NTAN1P3, NTAQ1, NTF3, NTF4, NTHL1,
NTM, NTMT1, NTN1, NTN3, NTN4, NTN5, NTNG1, NTNG2, NTPCR, NTRAS, NTRK1, NTRK2, NTRK3, NTSR1, NTSR2, NUAK1, NUAK2, NUB1, NUBP1, NUBP2, NUBPL, NUCB1, NUCB2, NUCKS1, NUCKS1P1,
NUCLEOLIN, NUDC, NUDCD1, NUDCD2, NUDCD3, NUDT1, NUDT11, NUDT13, NUDT14, NUDT15, NUDT16, NUDT16-DT, NUDT16L1, NUDT16L2P, NUDT17, NUDT18, NUDT19, NUDT19P4, NUDT19P5, NUDT2, NUDT21, NUDT22, NUDT3, NUDT4, NUDT5,
NUDT7, NUDT8, NUDT9, NUF2, NUFIP1, NUFIP2, NUMA1, NUMA1-AS1, NUMBL, NUP107, NUP133, NUP153, NUP155, NUP160, NUP188, NUP205, NUP210, NUP210P1, NUP214, NUP35, NUP37, NUP42, NUP43, NUP50, NUP50-DT,
NUP54, NUP58, NUP62, NUP62CL, NUP85, NUP88, NUP93, NUP93-DT, NUP98, NUPR1, NUPR2, NUS1, NUSAP1, NUTF2, NUTM1, NUTM2A-AS1, NVL, NWD1, NXF1, NXN, NXNL1, NXNL2, NXPE1, NXPE2, NXPE3,
NXPH1, NXPH2, NXPH3, NXPH4, NXT1, NXT2, NYAP1, NYNRIN, NYX, OAF, OARD1, OAS1, OAS2, OAS3, OASL2P, OAT, OAZ1, OAZ2, OAZ3, OBI1, OBP2B, OBSCN, OBSCN-AS1, OBSL1, OCA2,
OCEL1, OCIAD1, OCIAD1-AS1, OCIAD2, OCLN, OCRL, OCSTAMP, ODAD1, ODAD2, ODAD3, ODAD4, ODAPH, ODC1, ODF2, ODF2-AS1, ODF2L, ODR4, OFD1, OFD1P17, OGA, OGDH, OGDHL, OGFOD1, OGFOD2, OGFOD3,
OGFR, OGFR-AS1, OGFRL1, OGG1, OGT, OIP5-AS1, OLA1, OLAH, OLFM1, OLFM2, OLFML1, OLFML2A, OLFML2B, OLIG1, OLMALINC, OLR1, OMA1, OMD, OMP, ONECUT1, ONECUT2, OOEP, OPA1, OPA3, OPCML,
OPLAH, OPN3, OPRD1, OPRK1, OPRL1, OPRM1, OPTC, OPTN, OR10A3, OR10AD1, OR10AE3P, OR10AK1P, OR10J6P, OR10S1, OR13A1, OR13C6P, OR13D3P, OR13E1P, OR13Z3P, OR14A16, OR14L1, OR1F1, OR1X1P, OR1X5P, OR2AE1,
OR2AT1P, OR2B2, OR2F1, OR2F2, OR2K2, OR2T4, OR2W1, OR2W1-AS1, OR3A2, OR3D1P, OR4D7P, OR4F14P, OR4S1, OR51D1, OR51E2, OR51F2, OR51F3P, OR51P1P, OR52P1, OR56B1, OR5BA1P, OR5BC1P, OR5BH1P, OR5BJ1P, OR5BN2P,
OR5C1, OR6C1, OR6C3, OR6C65, OR6C75, OR6D1P, OR6M2P, OR7A1P, OR7E12P, OR7E14P, OR7E155P, OR7E23P, OR7E59P, OR7E94P, OR7G3, OR9A1P, OR9Q2, ORAI1, ORAI2, ORAI3, ORC2, ORC3, ORC4, ORC5, ORC6,
ORM2, ORMDL1, ORMDL3, OS9, OSBP, OSBP2, OSBPL10, OSBPL11, OSBPL1A, OSBPL3, OSBPL5, OSBPL6, OSBPL7, OSBPL8, OSBPL9, OSBPL9P3, OSCAR, OSCP1, OSER1, OSER1-DT, OSGEP, OSGEPL1, OSGEPL1-AS1, OSGIN1, OSGIN2,
OSM, OSMR, OSR1, OSR2, OST4, OSTF1, OSTM1, OSTM1-AS1, OTOF, OTOG, OTOGL, OTOP1, OTOP2, OTOP3, OTOS, OTUB1, OTUD1, OTUD3, OTUD4, OTUD5, OTUD6B, OTUD6B-AS1, OTUD7A, OTUD7B, OTULIN,
OTULIN-DT, OTULINL, OTX1, OTX2-AS1, OVAAL, OVCA2, OVCH2, OVGP1, OVOL1, OVOL1-AS1, OVOL2, OVOS2P, OXA1L, OXA1L-DT, OXCT1, OXGR1, OXLD1, OXNAD1, OXR1, OXSM, OXSR1, OXT, OXTR, P2RX1, P2RX2,
P2RX3, P2RX4, P2RX5, P2RX5-TAX1BP3, P2RX6, P2RX7, P2RY1, P2RY11, P2RY2, P2RY6, P2RY8, P3H1, P3H2, P3H2-AS1, P3H3, P3H4, P4HA1, P4HA2, P4HA3, P4HA3-AS1, P4HB, P4HTM, PA2G4, PAAF1, PABIR1,
PABIR2, PABPC1, PABPC1L, PABPC4, PABPC4L, PABPN1, PACRG, PACRG-AS1, PACRGL, PACS1, PACS2, PACSIN1, PACSIN2, PACSIN3, PADI1, PADI2, PADI3, PADI4, PADI6, PAEP, PAF1, PAFAH1B1, PAFAH1B2, PAFAH1B3, PAFAH2,
PAG1, PAGE5, PAGR1, PAH, PAICS, PAIP1, PAIP2, PAIP2B, PAK1, PAK2, PAK4, PAK5, PAK6-AS1, PALB2, PALD1, PALLD, PALM, PALM2, PALM2AKAP2, PALM3, PALMD, PALS1, PALS2, PAM, PAM16,
PAMR1, PAN3, PANDAR, PANK1, PANK1-AS1, PANK2, PANK3, PANK4, PANO1, PANX1, PAOX, PAPLN, PAPOLA, PAPOLG, PAPPA, PAPPA2, PAPSS1, PAPSS2, PAQR3, PAQR4, PAQR5, PAQR5-DT, PAQR6, PAQR7, PAQR8,
PAQR9, PAQR9-AS1, PARAIL, PARD3, PARD3B, PARD6A, PARD6B, PARD6G, PARD6G-AS1, PARGP1, PARK7, PARL, PARLP1, PARM1, PARN, PARP1, PARP10, PARP11, PARP12, PARP14, PARP15, PARP16, PARP1P1, PARP2, PARP3,
PARP4, PARP6, PARP8, PARP9, PARPBP, PARS2, PART1, PARVA, PARVB, PARVG, PASD1, PASK, PATJ, PATL1, PATL1-DT, PATL2, PATZ1, PAWR, PAWRP1, PAX1, PAX2, PAX3, PAX4, PAX5, PAX6,
PAX7, PAX8, PAX8-AS1, PAX9, PAXBP1, PAXBP1-AS1, PAXIP1, PAXIP1-DT, PBDC1, PBK, PBLD, PBRM1, PBX1, PBX2, PBX3, PBX4, PBXIP1, PC, PCBD1, PCBD2, PCBP1, PCBP1-AS1, PCBP2, PCBP2P4, PCBP3,
PCBP4, PCCA, PCCB, PCDH1, PCDH10, PCDH10-DT, PCDH12, PCDH15, PCDH17, PCDH18, PCDH19, PCDH7, PCDH8, PCDH9, PCDH9-AS1, PCDHA11, PCDHA2, PCDHA6, PCDHAC1, PCDHAC2, PCDHB8, PCDHGA3, PCDHGA5, PCDHGA7, PCDHGA8,
PCDHGB1, PCDHGB5, PCDHGB9P, PCDHGC3, PCDHGC5, PCED1A, PCED1B, PCED1B-AS1, PCF11, PCGF1, PCGF2, PCGF3, PCGF3-AS1, PCGF3-AS2, PCGF5, PCGF6, PCID2, PCIF1, PCK1, PCK2, PCLAF, PCLO, PCM1, PCMT1, PCMTD1,
PCMTD2, PCNA, PCNAP4, PCNP, PCNT, PCNX1, PCNX2, PCNX3, PCNX4, PCNX4-DT, PCOLCE, PCOLCE-AS1, PCOLCE2, PCOTH, PCSK1, PCSK1N, PCSK2, PCSK4, PCSK5, PCSK6, PCSK7, PCSK9, PCTP, PCYOX1, PCYOX1L,
PCYT1A, PCYT1B, PCYT1B-AS1, PCYT2, PDAP1, PDC-AS1, PDCD1, PDCD10, PDCD11, PDCD1LG2, PDCD2, PDCD4, PDCD5, PDCD6, PDCD6IP, PDCD6IPP2, PDCL, PDCL2, PDCL3, PDCL3P6, PDE11A, PDE1B, PDE1C, PDE2A, PDE2A-AS1,
PDE3A, PDE3B, PDE4A, PDE4B, PDE4C, PDE4D, PDE4D-AS1, PDE4DIP, PDE4DIPP6, PDE5A, PDE6A, PDE6B, PDE6D, PDE6G, PDE7A, PDE7B, PDE7B-AS1, PDE8A, PDE8B, PDE9A, PDF, PDGFA, PDGFA-DT, PDGFB, PDGFC,
PDGFD, PDGFRA, PDGFRB, PDGFRL, PDHX, PDIA2, PDIA3, PDIA4, PDIA5, PDIA6, PDIK1L, PDK1, PDK2, PDK3, PDK4, PDLIM1, PDLIM1P2, PDLIM2, PDLIM4, PDLIM5, PDLIM7, PDP1, PDP2, PDPK1, PDPN,
PDPR, PDPR2P, PDRG1, PDS5A, PDS5B, PDSS1, PDSS2, PDXDC1, PDXDC2P, PDXDC2P-NPIPB14P, PDXK, PDXP, PDXP-DT, PDYN, PDYN-AS1, PDZD11, PDZD2, PDZD4, PDZD7, PDZD8, PDZD9, PDZK1, PDZK1IP1, PDZPH1P, PDZRN3,
PEA15, PEAK1, PEAK3, PEAR1, PEBP1, PEBP4, PEBP4-AS1, PECAM1, PECR, PEDS1, PEDS1-UBE2V1, PEF1, PEG10, PEG13, PEG3, PELATON, PELI1, PELI2, PELI3, PELO, PELO-AS1, PELP1, PELP1-DT, PEMT, PENK,
PENK-AS1, PEPD, PER1, PER2, PER3, PERM1, PERP, PES1, PET117, PEX1, PEX10, PEX11B, PEX11G, PEX12, PEX13, PEX14, PEX16, PEX19, PEX2, PEX26, PEX3, PEX39, PEX5, PEX5L, PEX6,
PF4V1, PFAS, PFDN1, PFDN2, PFDN4, PFDN5, PFDN6, PFKFB2, PFKFB3, PFKFB3-AS1, PFKFB4, PFKL, PFKM, PFKP, PFKP-DT, PFN1, PFN3, PFN4, PGA5, PGAM1, PGAM1P1, PGAM1P11, PGAM1P13, PGAM1P5, PGAM2,
PGAM4, PGAM5, PGAP1, PGAP2, PGAP3, PGAP4, PGAP6, PGBD1, PGBD2, PGBD4, PGBD4P4, PGBD5, PGC, PGCKA1, PGD, PGF, PGGHG, PGGT1B, PGK1, PGLS, PGLS-DT, PGLYRP1, PGLYRP2, PGLYRP4, PGM1,
PGM2, PGM2L1, PGM3, PGM5, PGM5P2, PGM5P3-AS1, PGP, PGPEP1, PGPEP1L, PGR, PGRMC1, PGRMC2, PGS1, PHACTR1, PHACTR2, PHACTR3, PHACTR4, PHAF1, PHAX, PHB2, PHC1, PHC2, PHC3, PHETA1, PHETA2,
PHF1, PHF10, PHF11, PHF12, PHF13, PHF14, PHF19, PHF2, PHF20, PHF20L1, PHF21A, PHF21B, PHF23, PHF24, PHF3, PHF5A, PHF7, PHF8, PHIP, PHKA1-AS1, PHKA2, PHKB, PHKG1, PHKG2, PHLDA1,
PHLDA1-AS1, PHLDA2, PHLDA3, PHLDB1, PHLDB2, PHLDB3, PHLPP1, PHLPP2, PHOSPHO1, PHOSPHO2, PHOX2A, PHPT1, PHRF1, PHTF2, PHYH, PHYHD1, PHYHIP, PHYHIPL, PHYKPL, PI16, PI4K2B, PI4KA, PI4KB, PIANP, PIAS1,
PIAS2, PIAS3, PIAS4, PIBF1, PICALM, PICART1, PICK1, PICSAR, PID1, PIDD1, PIERCE1, PIERCE2, PIEZO1, PIEZO1-AS1, PIEZO2, PIF1, PIGA, PIGB, PIGBOS1, PIGC, PIGF, PIGG, PIGH, PIGK, PIGL,
PIGM, PIGN, PIGO, PIGO-AS1, PIGP, PIGQ, PIGR, PIGS, PIGT, PIGU, PIGV, PIGW, PIGX, PIGZ, PIH1D1, PIH1D2, PIK3AP1, PIK3C2A, PIK3C2B, PIK3C2G, PIK3C3, PIK3CA, PIK3CA-DT, PIK3CB, PIK3CD,
PIK3CD-AS2, PIK3IP1, PIK3R1, PIK3R2, PIK3R3, PIK3R4, PIK3R5, PIK3R5-DT, PIKFYVE, PILRA, PILRB, PIM1, PIM3, PIMREG, PIN1, PIN1-DT, PINCR, PINK1, PINK1-AS, PINLYP, PINX1, PIP4K2A, PIP4K2B, PIP4K2C, PIP4P1,
PIP4P2, PIP5K1A, PIP5K1B, PIP5K1C, PIP5KL1, PIPOX, PIPSL, PIR, PISD, PITHD1, PITPNA, PITPNA-AS1, PITPNB, PITPNC1, PITPNM1, PITPNM2, PITPNM2-AS1, PITPNM3, PITRM1, PITX1, PITX1-AS1, PITX2, PITX3, PIWIL1, PIWIL2,
PIWIL4, PIWIL4-AS1, PJA2, PJVK, PKD1, PKD1-AS1, PKD1L1, PKD1L2, PKD1P6, PKD2, PKD2L2, PKHD1L1, PKIA, PKIG, PKLR, PKM, PKMYT1, PKN1, PKN2, PKN3, PKNOX1, PKNOX2, PKNOX2-DT, PKP1, PKP2,
PKP3, PKP4, PKP4-AS1, PLA1A, PLA2G10P1, PLA2G12A, PLA2G12B, PLA2G15, PLA2G2F, PLA2G3, PLA2G4B, PLA2G4C, PLA2G4D, PLA2G4E, PLA2G4E-AS1, PLA2G4F, PLA2G6, PLA2R1, PLAA, PLAAT1, PLAAT2, PLAAT3, PLAAT4, PLAC1, PLAC8,
PLAC9, PLAC9P1, PLAG1, PLAGL1, PLAGL2, PLAT, PLAU, PLAUR, PLB1, PLBD1, PLBD1-AS1, PLBD2, PLCB2, PLCB3, PLCB4, PLCD1, PLCD3, PLCD4, PLCE1, PLCE1-AS2, PLCG1, PLCG1-AS1, PLCH1, PLCH2, PLCL1,
PLCL2, PLCXD1, PLCXD2, PLCXD3, PLCZ1, PLD1, PLD2, PLD3, PLD4, PLD5, PLD6, PLEC, PLEK2, PLEKHA1, PLEKHA2, PLEKHA3, PLEKHA4, PLEKHA5, PLEKHA6, PLEKHA7, PLEKHA8, PLEKHA8P1, PLEKHB1, PLEKHB2, PLEKHF1,
PLEKHF2, PLEKHG1, PLEKHG2, PLEKHG3, PLEKHG4, PLEKHG4B, PLEKHG5, PLEKHG6, PLEKHH1, PLEKHH2, PLEKHH3, PLEKHJ1, PLEKHM1, PLEKHM1P1, PLEKHM2, PLEKHM3, PLEKHN1, PLEKHO1, PLEKHO2, PLEKHS1, PLGRKT, PLIN1, PLIN2, PLIN3, PLIN4,
PLIN5, PLK1, PLK2, PLK3, PLK4, PLK5, PLLP, PLOD1, PLOD2, PLOD3, PLP1, PLP2, PLPBP, PLPP1, PLPP2, PLPP3, PLPP4, PLPP5, PLPP6, PLPP7, PLPPR2, PLPPR3, PLPPR4, PLPPR5, PLRG1,
PLS1, PLS3, PLSCR1, PLSCR2, PLSCR3, PLSCR4, PLSCR5, PLTP, PLXDC1, PLXDC2, PLXNA1, PLXNA2, PLXNA3, PLXNA4, PLXNA4-AS2, PLXNB1, PLXNB2, PLXNB3, PLXNC1, PLXNC1-AS1, PLXND1, PM20D2, PMAIP1, PMEL, PMEPA1,
PMF1, PMF1-BGLAP, PMFBP1, PML, PMM1, PMP2, PMP22, PMPCA, PMPCB, PMS1, PMS2, PMS2CL, PMS2P1, PMS2P3, PMS2P4, PMVK, PNCK, PNISR, PNKD, PNKP, PNLDC1, PNLIPRP1, PNLIPRP2, PNMA1, PNMA2,
PNMA3, PNMA5, PNMA8A, PNMA8B, PNMA8C, PNMT, PNN, PNO1, PNOC, PNP, PNPLA1, PNPLA2, PNPLA3, PNPLA4, PNPLA5, PNPLA6, PNPLA7, PNPLA8, PNPO, PNPT1, PNRC1, PNRC1-DT, PNRC2, POC1A, POC1B-GALNT4,
POC5, PODN, PODNL1, PODXL, POF1B, POFUT1, POFUT2, POFUT3, POFUT4, POGK, POGLUT1, POGLUT2, POGLUT3, POGZ, POLA1, POLA2, POLB, POLD1, POLD2, POLD3, POLD4, POLDIP2, POLDIP3, POLE, POLE2,
POLE3, POLE4, POLE4P1, POLG, POLG-DT, POLG2, POLH, POLI, POLK, POLL, POLM, POLN, POLQ, POLR1A, POLR1B, POLR1C, POLR1E, POLR1G, POLR1H, POLR1HASP, POLR2B, POLR2D, POLR2E, POLR2F, POLR2F-AS1,
POLR2G, POLR2H, POLR2I, POLR2J3-UPK3BL2, POLR2J4, POLR2K, POLR2L, POLR2M, POLR3A, POLR3B, POLR3C, POLR3D, POLR3DP1, POLR3E, POLR3F, POLR3G, POLR3GL, POLR3H, POLR3K, POLRMT, POLRMTP1, POM121, POM121C, POM121L12, POM121L2,
POM121L9P, POMC, POMGNT1, POMGNT2, POMK, POMP, POMT1, POMT2, POMZP3, PON1, PON2, PON3, POP1, POP4, POP5, POP7, POPDC1, POPDC1-AS1, POPDC2, POPDC3, POR, PORCN, PORCN-DT, POSTN, POT1,
POTEA, POTEF, POTEH, POU2AF1, POU2AF3, POU2F1, POU2F2, POU2F3, POU2F3-AS1, POU3F1, POU3F2, POU4F1, POU4F2, POU4F3, POU5F1, POU6F1, POU6F2, POU6F2-AS1, PPA1, PPA2, PPAN, PPAN-P2RY11, PPARA, PPARD, PPARG,
PPARGC1A, PPARGC1B, PPAT, PPATP1, PPBP, PPCDC, PPCS, PPDPF, PPDPFL, PPEF2, PPFIA1, PPFIA1P1, PPFIA2, PPFIA3, PPFIA4, PPFIBP1, PPFIBP2, PPHLN1, PPIA, PPIAP27, PPIAP44, PPIAP51, PPIB, PPIC, PPID,
PPIE, PPIEL, PPIF, PPIG, PPIH, PPIL1, PPIL2, PPIL3, PPIL4, PPIL6, PPIP5K2, PPL, PPM1A, PPM1B, PPM1D, PPM1F, PPM1G, PPM1H, PPM1J, PPM1K, PPM1K-DT, PPM1L, PPM1M, PPM1N, PPME1,
PPOX, PPP1CA, PPP1CB, PPP1CC, PPP1R10, PPP1R11, PPP1R12A, PPP1R12A-AS1, PPP1R12B, PPP1R12C, PPP1R13B, PPP1R13B-DT, PPP1R13L, PPP1R14A, PPP1R14B, PPP1R14B-AS1, PPP1R14C, PPP1R15A, PPP1R15B, PPP1R16A, PPP1R16B, PPP1R18, PPP1R1A, PPP1R1B, PPP1R1C,
PPP1R2, PPP1R21, PPP1R26, PPP1R35, PPP1R35-AS1, PPP1R36, PPP1R37, PPP1R3B, PPP1R3B-AS1, PPP1R3C, PPP1R3D, PPP1R3E, PPP1R3F, PPP1R3G, PPP1R42, PPP1R7, PPP1R8, PPP1R9A, PPP1R9B, PPP2CA, PPP2CB, PPP2R1A, PPP2R1B, PPP2R2A, PPP2R2B,
PPP2R2C, PPP2R2D, PPP2R3A, PPP2R3B, PPP2R3C, PPP2R5A, PPP2R5B, PPP2R5C, PPP2R5CP, PPP2R5D, PPP3CA, PPP3CA-DT, PPP3CB, PPP3CB-AS1, PPP3CC, PPP3R1, PPP3R2, PPP4C, PPP4R1, PPP4R2, PPP4R3A, PPP4R3B, PPP4R3B-DT, PPP4R4, PPP5C,
PPP5D1P, PPP6C, PPP6R1, PPP6R2, PPP6R3, PPRC1, PPT1, PPT2, PPT2-EGFL8, PPTC7, PPWD1, PRAC1, PRAC2, PRADC1, PRAF2, PRAG1, PRAME, PRAME-AS, PRAMEF20, PRANCR, PRAP1, PRC1, PRCC, PRCD, PRCP,
PRCPP1, PRDM1, PRDM10, PRDM10-DT, PRDM11, PRDM12, PRDM13, PRDM14, PRDM15, PRDM16, PRDM16-DT, PRDM2, PRDM4, PRDM5, PRDM6, PRDM6-AS1, PRDM8, PRDM8-AS1, PRDX1, PRDX2, PRDX3, PRDX3P3, PRDX4, PRDX5, PRDX6,
PREB, PRECSIT, PRELID1, PRELID1P7, PRELID2, PRELID3A, PRELID3B, PRELP, PREP, PREP-AS1, PREPL, PREX1, PREX2, PRF1, PRG3, PRH1, PRH1-PRR4, PRICKLE1, PRICKLE2, PRICKLE2-AS3, PRICKLE2-DT, PRICKLE3, PRICKLE4, PRIM1, PRIM2,
PRIMA1, PRIMPOL, PRKAA1, PRKAA2, PRKAB1, PRKAB1-AS1, PRKAB2, PRKACA, PRKACB, PRKAG1, PRKAG2, PRKAG2-AS2, PRKAG3, PRKAR1A, PRKAR1B, PRKAR1B-AS1, PRKAR1B-AS2, PRKAR2A, PRKAR2A-AS1, PRKAR2B, PRKCA, PRKCD, PRKCE, PRKCG, PRKCH,
PRKCH-AS1, PRKCI, PRKCQ, PRKCQ-AS1, PRKCSH, PRKCZ, PRKCZ-AS1, PRKCZ-DT, PRKD1, PRKD2, PRKD3, PRKD3-DT, PRKDC, PRKG1, PRKG1-AS1, PRKG2, PRKG2-AS1, PRKN, PRKRA, PRKRIP1, PRKX, PRKY, PRLH, PRLHR, PRLR,
PRM1, PRM2, PRM3, PRMT1, PRMT2, PRMT2IP, PRMT3, PRMT5, PRMT6, PRMT7, PRMT8, PRMT9, PRNP, PROC, PROCA1, PROCR, PRODH2, PRODHLP, PROKR1, PROM1, PROM2, PRORP, PRORSD1P, PROS1, PROSER1,
PROSER2, PROSER2-AS1, PROSER3, PROX1, PROX1-AS1, PROX2, PROZ, PRP4K, PRPF18, PRPF19, PRPF3, PRPF31, PRPF38A, PRPF38B, PRPF39, PRPF39-DT, PRPF4, PRPF40A, PRPF40B, PRPF6, PRPF8, PRPH, PRPS1, PRPS2, PRPSAP1,
PRPSAP2, PRR11, PRR12, PRR13, PRR14, PRR14L, PRR15, PRR15L, PRR16, PRR18, PRR19, PRR22, PRR23C, PRR25, PRR27, PRR29, PRR29-AS1, PRR3, PRR30, PRR35, PRR36, PRR4, PRR5, PRR5-ARHGAP8, PRR5L,
PRR7, PRR9, PRRC1, PRRC2A, PRRC2B, PRRC2C, PRRG1, PRRG2, PRRG3, PRRG4, PRRT1, PRRT1B, PRRT2, PRRT3, PRRT3-AS1, PRRT4, PRRX1, PRRX2, PRRX2-AS1, PRSS12, PRSS16, PRSS2, PRSS21, PRSS22, PRSS23,
PRSS27, PRSS3, PRSS30P, PRSS33, PRSS35, PRSS36, PRSS38, PRSS42P, PRSS47P, PRSS56, PRSS57, PRSS8, PRTFDC1, PRTG, PRTN3, PRUNE1, PRUNE2, PRX, PRXL2A, PRXL2B, PRXL2C, PSAP, PSAPL1, PSAT1, PSCA,
PSD, PSD2-AS1, PSD3, PSD3-AS1, PSD4, PSEN1, PSEN2, PSENEN, PSG10P, PSG8, PSIP1, PSKH1, PSKH2, PSMA1, PSMA2, PSMA3, PSMA3-AS1, PSMA4, PSMA5, PSMA6, PSMA7, PSMA8, PSMB1, PSMB10, PSMB11,
PSMB2, PSMB3, PSMB4, PSMB6, PSMB7, PSMB8, PSMB8-AS1, PSMB9, PSMC1, PSMC1P9, PSMC2, PSMC2P1, PSMC3, PSMC3IP, PSMC4, PSMC5, PSMC6, PSMD1, PSMD11, PSMD12, PSMD13, PSMD14, PSMD14-DT, PSMD2, PSMD3,
PSMD5, PSMD6, PSMD7, PSMD7-DT, PSMD8, PSMD9, PSME1, PSME2, PSME2P5, PSME3, PSME3IP1, PSME4, PSMF1, PSMG1, PSMG2, PSMG3, PSMG3-AS1, PSMG4, PSORS1C1, PSPH, PSPHP1, PSRC1, PSTK, PSTPIP1, PSTPIP2,
PTAFR, PTAR1, PTBP1, PTBP2, PTBP3, PTCD1, PTCD2, PTCD2P1, PTCD3, PTCH1, PTCH2, PTCHD1, PTCHD3, PTCHD4, PTDSS1, PTDSS2, PTEN, PTENP1, PTENP1-AS, PTER, PTF1A, PTGDR, PTGDR2, PTGDS, PTGER1,
PTGER2, PTGER3, PTGER4, PTGES, PTGES2, PTGES2-DT, PTGES3, PTGES3L, PTGES3L-AARSD1, PTGFRN, PTGIR, PTGIS, PTGR1, PTGR2, PTGR3, PTGS1, PTGS2, PTH1R, PTH2, PTH2R, PTHLH, PTK2, PTK2B, PTK6, PTK7,
PTMA, PTMAP5, PTMS, PTOV1, PTOV1-AS1, PTOV1P1, PTP4A1, PTP4A2, PTP4A3, PTPA, PTPDC1, PTPMT1, PTPN1, PTPN11, PTPN12, PTPN13, PTPN14, PTPN18, PTPN2, PTPN20, PTPN21, PTPN22, PTPN23, PTPN23-DT, PTPN3,
PTPN4, PTPN5, PTPN6, PTPN7, PTPRA, PTPRB, PTPRC-AS1, PTPRCAP, PTPRD, PTPRD-AS1, PTPRD-DT, PTPRE, PTPRF, PTPRG, PTPRG-AS1, PTPRH, PTPRJ, PTPRK, PTPRM, PTPRN, PTPRO, PTPRQ, PTPRR, PTPRS, PTPRT,
PTPRT-DT, PTPRU, PTPRVP, PTPRZ1, PTRH1, PTRH2, PTRHD1, PTS, PTTG1, PTTG1IP, PTX3, PTX4, PUDP, PUDPP3, PUF60, PUM1, PUM2, PUM3, PURA, PURB, PURG, PURPL, PUS1, PUS10, PUS7,
PUS7L, PUSL1, PVALB, PVALEF, PVR, PVRIG, PVT1, PWAR1, PWP1, PWWP2A, PWWP2B, PWWP3A, PWWP3B, PXDC1, PXDN, PXDNL, PXK, PXMP2, PXMP4, PXN, PXN-AS1, PXT1, PXYLP1, PYCARD, PYCARD-AS1,
PYCR1, PYCR2, PYCR3, PYDC1, PYGB, PYGL, PYGM, PYGO1, PYGO2, PYM1, PYROXD1, PYROXD2, PYURF, PYY, QARS1, QDPR, QKI, QNG1, QPCT, QPCTL, QPRT, QRFP, QRFPR, QRICH1, QRICH2,
QRSL1, QSER1, QSOX1, QSOX2, QTGAL, QTMAN, QTMAN-AS1, QTRT1, QTRT2, R3HCC1, R3HCC1L, R3HDM1, R3HDM2, R3HDM2-DT, R3HDM4, R3HDML-AS1, RAB10, RAB11A, RAB11B, RAB11B-AS1, RAB11FIP1, RAB11FIP2, RAB11FIP3, RAB11FIP4, RAB11FIP5,
RAB12, RAB13, RAB14, RAB15, RAB17, RAB17-DT, RAB18, RAB1A, RAB1B, RAB20, RAB21, RAB22A, RAB26, RAB27A, RAB27B, RAB28, RAB29, RAB2A, RAB2B, RAB30, RAB30-DT, RAB31, RAB32, RAB33A, RAB33B,
RAB33B-AS1, RAB34, RAB35, RAB35-AS1, RAB36, RAB37, RAB38, RAB39A, RAB39B, RAB3A, RAB3B, RAB3C, RAB3D, RAB3GAP1, RAB3GAP2, RAB3IL1, RAB3IP, RAB3IP-DT, RAB40B, RAB40C, RAB42, RAB43, RAB4A, RAB4A-AS1, RAB4B,
RAB5A, RAB5B, RAB5C, RAB5IF, RAB6A, RAB6B, RAB6C, RAB7A, RAB7B, RAB8A, RAB8B, RAB9A, RABAC1, RABEP1, RABEP2, RABEPK, RABGAP1, RABGAP1L, RABGAP1L-DT, RABGEF1, RABGGTA, RABGGTB, RABIF, RABL2A, RABL2B,
RABL3, RABL6, RAC1, RAC2, RAC3, RACGAP1, RACK1, RAD1, RAD17, RAD18, RAD21, RAD21L1, RAD23A, RAD23B, RAD50, RAD51, RAD51-AS1, RAD51AP1, RAD51AP2, RAD51B, RAD51C, RAD51D, RAD52, RAD54B, RAD54L,
RAD9A, RAD9B, RADIL, RAE1, RAET1E, RAET1E-AS1, RAET1G, RAET1K, RAET1L, RAET1M, RAF1, RAG1, RAG2, RAI1, RAI1-AS1, RAI14, RAI2, RALA, RALB, RALBP1, RALGAPA1, RALGAPA2, RALGAPB, RALGDS, RALGPS1,
RALGPS2, RALY, RALYL, RAMAC, RAMP1, RAMP2, RAMP2-AS1, RAMP3, RAN, RANBP1, RANBP10, RANBP17, RANBP2, RANBP3, RANBP3-DT, RANBP6, RANBP9, RANGAP1, RANGRF, RAP1A, RAP1B, RAP1GAP, RAP1GAP2, RAP1GAP2-AS1, RAP1GDS1,
RAP2A, RAP2B, RAP2C, RAP2C-AS1, RAPGEF1, RAPGEF2, RAPGEF3, RAPGEF4, RAPGEF4-AS1, RAPGEF5, RAPGEF6, RAPGEFL1, RAPH1, RAPSN, RARA, RARA-AS1, RARB, RARG, RARRES1, RARRES2, RARRES2P10, RARRES2P5, RARRES2P6, RARRES2P9, RARS1,
RARS2, RASA1, RASA2, RASA3, RASAL1, RASAL2, RASAL2-AS1, RASAL3, RASD1, RASD2, RASEF, RASGEF1A, RASGEF1B, RASGEF1C, RASGRF1, RASGRF2, RASGRP1, RASGRP2, RASGRP3, RASGRP4, RASIP1, RASL10A, RASL10B, RASL11A, RASL11B,
RASL12, RASSF1, RASSF1-AS1, RASSF10, RASSF2, RASSF3, RASSF4, RASSF5, RASSF6, RASSF7, RASSF8, RASSF8-AS1, RAVER1, RAVER2, RAX, RAX2, RB1, RB1-DT, RB1CC1, RBAK, RBAK-RBAKDN, RBAKDN, RBBP4, RBBP5, RBBP6,
RBBP7, RBBP8, RBBP8NL, RBBP9, RBCK1, RBFA, RBFADN, RBFOX1, RBFOX2, RBFOX3, RBIS, RBKS, RBL1, RBL2, RBM10, RBM11P1, RBM12, RBM12B, RBM12B-DT, RBM14, RBM14-RBM4, RBM15, RBM15-AS1, RBM15B, RBM17,
RBM18, RBM19, RBM20, RBM22, RBM23, RBM24, RBM25, RBM26, RBM26-AS1, RBM27, RBM27-POU4F3, RBM28, RBM3, RBM33, RBM33-DT, RBM34, RBM38, RBM39, RBM4, RBM41, RBM42, RBM43, RBM44, RBM45, RBM46,
RBM47, RBM48, RBM4B, RBM5, RBM6, RBM7, RBM8A, RBMS1, RBMS3, RBMS3-AS2, RBMS3-AS3, RBMX, RBMX2, RBMXL1, RBMXL2, RBMXL3, RBP4, RBP5, RBP7, RBPJ, RBPJL, RBPMS, RBPMS-AS1, RBSN, RBX1,
RC3H1, RC3H1-DT, RC3H2, RCAN1, RCAN2, RCAN2-DT, RCAN3, RCBTB1, RCBTB2, RCC1, RCC1L, RCC2, RCC2-AS1, RCCD1, RCE1, RCHY1, RCL1, RCN1, RCN2, RCN3, RCOR1, RCOR2, RCOR3, RCSD1, RCVRN,
RD3, RDH10, RDH10-AS1, RDH11, RDH12, RDH13, RDH14, RDH5, RDH8, RDM1, RDM1P5, RDUR, RDX, REC8, RECK, RECQL, RECQL4, RECQL5, REELD1, REEP1, REEP2, REEP3, REEP4, REEP5, REEP6,
REL, REL-DT, RELA, RELB, RELCH, RELL1, RELL2, RELN, RELT, REM1, REN, REPIN1, REPIN1-AS1, REPS1, RER1, RERE, RERG, RERGL, RESF1, RESP18, REST, RET, RETREG1, RETREG2, RETREG3

Factor: TP63 (tumor protein p63)
